Relations of Homo sapiens ZMYM2 in curated interaction databases, through Pathway Commons

ZMYM2 interacts with ACOT13 (BioGRID) [PMID 33961781]; ADAR (BioGRID) [PMID 32433965]; ADNP (BioGRID) [PMID 32891193, 33961781]; ADNP2 (BioGRID) [PMID 32891193]; ALDH3B2 (BioGRID) [PMID 26186194]; AR (BioGRID) [PMID 33640491]; ARID3A (BioGRID) [PMID 32891193]; ARL14EP (BioGRID) [PMID 32891193]; ARRDC1 (IntAct/BioGRID) [PMID 26186194, 28514442, 32891193, 33961781]; ATF1 (BioGRID) [PMID 15975576]; ATF7IP (BioGRID) [PMID 32891193]; ATRX (BioGRID) [PMID 34780483]; BEND3 (BioGRID) [PMID 32891193]; BLM (BioGRID) [PMID 32891193]; C1QTNF1 (BioGRID) [PMID 33961781]; C8A (BioGRID) [PMID 33961781]; C9orf78 (BioGRID) [PMID 35241646]; CAPN10 (BioGRID) [PMID 33961781]; CBX1 (IntAct/BioGRID) [PMID 26496610, 35271311]; CBX3 (BioGRID) [PMID 34079125]; CEBPE (BIND/BioGRID/HPRD) [PMID 15588942]; CHAMP1 (BioGRID) [PMID 32891193]; CHD3 (BioGRID) [PMID 32891193, 35831314]; CHD4 (BioGRID/HPRD) [PMID 12493763, 32744500, 32891193, 35831314]; CHD7 (BioGRID) [PMID 32891193].
ZMYM2 interacts with CHSY1 (BioGRID) [PMID 33961781]; CIC (BioGRID) [PMID 29844126]; CRBN (BioGRID) [PMID 34027417]; CREB1 (IntAct/BioGRID) [PMID 20936779]; CREBBP (BioGRID) [PMID 28680062]; CRYAA (BioGRID) [PMID 33961781]; CTBP1 (BioGRID) [PMID 35831314]; CTCF (BioGRID) [PMID 22939629]; CUL3 (BioGRID) [PMID 35563538]; DAXX (BioGRID) [PMID 32891193]; DERL1 (BioGRID) [PMID 32891193]; DISC1 (IntAct) [PMID 31413325]; DNAJC10 (BioGRID) [PMID 32891193]; DYNLL1 (IntAct/BioGRID) [PMID 20360068, 26496610, 32891193, 33961781, 35271311]; DYNLL2 (BioGRID) [PMID 32891193, 33961781, 35271311]; DZIP3 (BioGRID) [PMID 32460013]; E2F6 (BioGRID) [PMID 32891193]; EED (BioGRID) [PMID 24457600]; EHMT1 (BioGRID) [PMID 32891193]; EHMT2 (BioGRID) [PMID 32891193]; ELAVL1 (BioGRID) [PMID 19322201]; ERCC4 (BioGRID) [PMID 32891193]; ERG (IntAct) [PMID 35914814]; ESR1 (IntAct/BioGRID) [PMID 31527615]; ESR2 (BioGRID) [PMID 29509190].
ZMYM2 interacts with ETV6 (IntAct/BioGRID) [PMID 35140242]; FBLN5 (HPRD) [PMID 12493763]; FBXL17 (BioGRID) [PMID 31560077]; FGFR1 (BioGRID) [PMID 10480903, 10935490]; FHIP1B (IntAct) [PMID 34882091]; FOXG1 (IntAct/BioGRID) [PMID 25609649]; FOXJ2 (IntAct/BioGRID) [PMID 25609649]; FOXP1 (BioGRID) [PMID 32891193]; FOXP4 (BioGRID) [PMID 32891193]; FOXQ1 (IntAct/BioGRID) [PMID 25609649]; FUS (IntAct/BioGRID/HPRD) [PMID 15975576]; GATA4 (BioGRID) [PMID 35182466]; GATD1 (IntAct/BioGRID) [PMID 28514442]; GMCL1 (IntAct/BioGRID) [PMID 32296183]; GMEB1 (BioGRID) [PMID 32891193]; GSE1 (BioGRID) [PMID 32891193, 35831314]; GTF2I (IntAct/BioGRID/HPRD) [PMID 12493763, 26275350, 32891193, 35831314]; GTF2IRD1 (IntAct/BioGRID) [PMID 26275350, 32891193]; GTF2IRD2B (BioGRID) [PMID 33961781]; GTF3C1 (BioGRID) [PMID 32891193]; GTF3C2 (BioGRID) [PMID 32891193]; GTF3C3 (BioGRID) [PMID 32891193]; GTF3C4 (BioGRID) [PMID 32891193]; H2AX (BioGRID) [PMID 28242625]; H2AZ1 (BioGRID) [PMID 28242625].
ZMYM2 interacts with H2BC10 (BioGRID) [PMID 34079125]; H2BC21 (BioGRID) [PMID 35271311]; H2BC3 (BioGRID) [PMID 27248496]; H2BC4 (BioGRID) [PMID 34079125]; H2BC6 (BioGRID) [PMID 34079125]; H2BC7 (BioGRID) [PMID 34079125]; H2BC8 (BioGRID) [PMID 34079125]; H3-3A (BioGRID) [PMID 36089195]; H3-3B (BioGRID) [PMID 36089195]; H3C1 (IntAct/BioGRID) [PMID 29568061, 36089195]; H3C10 (IntAct/BioGRID) [PMID 29568061, 36089195]; H3C11 (IntAct/BioGRID) [PMID 29568061, 36089195]; H3C12 (IntAct/BioGRID) [PMID 29568061, 36089195]; H3C2 (IntAct/BioGRID) [PMID 29568061, 36089195]; H3C3 (IntAct/BioGRID) [PMID 29568061, 36089195]; H3C4 (IntAct/BioGRID) [PMID 29568061, 36089195]; H3C6 (IntAct/BioGRID) [PMID 29568061, 36089195]; H3C7 (IntAct/BioGRID) [PMID 29568061, 36089195]; H3C8 (IntAct/BioGRID) [PMID 29568061, 36089195]; H4C1 (BioGRID) [PMID 27248496, 30804502]; H4C11 (BioGRID) [PMID 27248496, 30804502]; H4C12 (BioGRID) [PMID 27248496, 30804502]; H4C13 (BioGRID) [PMID 27248496, 30804502]; H4C14 (BioGRID) [PMID 27248496, 30804502]; H4C15 (BioGRID) [PMID 27248496, 30804502].
ZMYM2 interacts with H4C16 (BioGRID) [PMID 27248496, 30804502]; H4C2 (BioGRID) [PMID 27248496, 30804502]; H4C3 (BioGRID) [PMID 27248496, 30804502]; H4C4 (BioGRID) [PMID 27248496, 30804502]; H4C5 (BioGRID) [PMID 27248496, 30804502]; H4C6 (BioGRID) [PMID 27248496, 30804502]; H4C8 (BioGRID) [PMID 27248496, 30804502]; H4C9 (BioGRID) [PMID 27248496, 30804502]; HDAC1 (IntAct/BioGRID) [PMID 18806873, 23752268, 26496610, 28514442, 32891193, 33961781 and 3 more]; HDAC11 (IntAct/BioGRID) [PMID 23752268]; HDAC2 (IntAct/BioGRID/HPRD) [PMID 12493763, 18806873, 21258344, 23752268, 26949739, 32891193 and 3 more]; HDAC3 (BioGRID) [PMID 32891193, 33961781]; HIPK2 (BioGRID) [PMID 32891193]; HMG20A (BioGRID) [PMID 35831314]; HMG20B (BioGRID/HPRD) [PMID 12493763, 35831314]; HNF4A (IntAct/BioGRID) [PMID 35140242]; HNRNPA2B1 (IntAct/BioGRID/HPRD) [PMID 15975576]; HNRNPH3 (IntAct/BioGRID/HPRD) [PMID 15975576]; HOMEZ (BioGRID) [PMID 32891193]; HSPA1A (BioGRID) [PMID 35831314]; HSPA1B (BioGRID) [PMID 35831314]; HSPA4 (BioGRID) [PMID 18806873]; HSPA7 (BioGRID) [PMID 35831314]; HTR4 (HPRD) [PMID 12493763]; IKZF3 (IntAct/BioGRID) [PMID 32296183].
ZMYM2 interacts with KAT14 (BioGRID) [PMID 32891193]; KCTD15 (BioGRID) [PMID 32891193]; KDM1A (BioGRID/HPRD) [PMID 12493763, 16079794, 16140033, 18806873, 32891193, 33961781 and 3 more]; KIAA1958 (BioGRID) [PMID 32891193]; KLF12 (IntAct/BioGRID) [PMID 35140242]; KLF3 (IntAct/BioGRID) [PMID 35140242]; KLF8 (IntAct/BioGRID) [PMID 35140242]; L3MBTL2 (BioGRID) [PMID 32891193]; L3MBTL3 (BioGRID) [PMID 32891193]; LIN52 (BioGRID) [PMID 32891193]; LIN54 (BioGRID) [PMID 32891193]; LIN9 (BioGRID) [PMID 32891193]; MACROH2A1 (BioGRID) [PMID 28242625]; MAD2L2 (BioGRID) [PMID 32891193]; MAGEA1 (BioGRID) [PMID 26186194]; MATN4 (IntAct/BioGRID) [PMID 28514442, 33961781]; MGA (BioGRID) [PMID 32891193]; MORC3 (BioGRID) [PMID 32891193]; MSANTD2 (BioGRID) [PMID 32891193]; MTA1 (BioGRID/HPRD) [PMID 12493763, 35831314]; MTA2 (BioGRID/HPRD) [PMID 12493763, 35831314]; MYBL2 (BioGRID) [PMID 32891193]; MYC (BioGRID) [PMID 30415952, 36424410]; NAA40 (BioGRID) [PMID 33916271]; NFATC2 (BioGRID) [PMID 27637333].
ZMYM2 interacts with NOL4 (BioGRID) [PMID 33961781]; NR2E1 (BioGRID) [PMID 18391013]; NR3C1 (BioGRID) [PMID 31182584]; NUP133 (BioGRID) [PMID 26344197]; NUP43 (BioGRID) [PMID 37689310]; NXT1 (BioGRID) [PMID 32891193]; P4HA1 (BioGRID) [PMID 35831314]; PAICS (IntAct/BioGRID) [PMID 32296183]; PAX5 (BioGRID) [PMID 32891193]; PAX6 (IntAct/BioGRID) [PMID 35140242]; PCGF6 (BioGRID) [PMID 32891193]; PCK1 (BioGRID) [PMID 33961781]; PCK2 (IntAct/BioGRID) [PMID 28514442, 33961781]; PDGFRL (BioGRID) [PMID 33961781]; PHF21A (BioGRID) [PMID 32891193, 34709266]; PIAS1 (BioGRID) [PMID 32891193]; PIAS2 (BioGRID) [PMID 32891193]; PIAS4 (BioGRID) [PMID 32891193]; PLEKHA4 (BioGRID) [PMID 31091453]; PLEKHG3 (IntAct/BioGRID) [PMID 32203420]; PML (BioGRID) [PMID 17027752, 25133527, 32891193]; POGZ (BioGRID) [PMID 32891193]; POLDIP2 (BioGRID) [PMID 32891193]; PSG8 (IntAct/BioGRID) [PMID 28514442]; PSMD14 (BioGRID) [PMID 30745168].
ZMYM2 interacts with PTBP1 (IntAct/HPRD) [PMID 15975576]; PTH2R (BioGRID) [PMID 33961781]; PYHIN1 (IntAct/BioGRID) [PMID 25665578]; RAD18 (BioGRID) [PMID 12776193]; RAD50 (BioGRID) [PMID 32891193]; RAD54L2 (BioGRID) [PMID 32891193]; RBBP4 (BioGRID/HPRD) [PMID 12493763, 35831314]; RBBP7 (BioGRID/HPRD) [PMID 12493763, 35831314]; RCOR1 (BioGRID/HPRD) [PMID 12493763, 18806873, 32891193, 33961781, 34709266, 35831314]; RCOR2 (BioGRID) [PMID 32891193, 33961781]; RCOR3 (BioGRID) [PMID 32891193, 33961781, 35831314]; RESF1 (BioGRID) [PMID 32891193]; RNF4 (BioGRID) [PMID 29180619]; RPE65 (IntAct/BioGRID) [PMID 28514442, 33961781]; RREB1 (BioGRID) [PMID 32891193, 35831314]; SAMD1 (BioGRID) [PMID 32891193]; SATB2 (BioGRID) [PMID 32891193]; SCRIB (IntAct) [PMID 23853584]; SDF4 (BioGRID) [PMID 26186194]; SETDB1 (BioGRID) [PMID 32891193]; SETX (BioGRID) [PMID 32891193]; SFMBT1 (BioGRID) [PMID 32891193, 33961781]; SFPQ (IntAct/BioGRID/HPRD) [PMID 15975576]; SFXN3 (BioGRID) [PMID 26186194]; SIMC1 (BioGRID) [PMID 32891193].
ZMYM2 interacts with SIN3A (BioGRID/HPRD) [PMID 12493763, 35831314]; SIX4 (BioGRID) [PMID 32891193]; SKIL (IntAct/BioGRID/HPRD) [PMID 15231748]; SLF2 (BioGRID) [PMID 32891193]; SLX4 (BioGRID) [PMID 37071664]; SMAD3 (BIND/HPRD) [PMID 14651998]; SMAD4 (IntAct/BioGRID/HPRD) [PMID 15231748]; SMC5 (IntAct) [PMID 36373674]; SNIP1 (IntAct/HPRD) [PMID 15231748]; SNRNP35 (HPRD) [PMID 12493763]; SOX2 (IntAct/BioGRID) [PMID 23667531, 28794006, 34591642]; SREBF2 (IntAct/BioGRID) [PMID 20936779]; SS18L2 (BioGRID) [PMID 32891193]; ST8SIA1 (IntAct/BioGRID) [PMID 26186194, 28514442]; STAG2 (IntAct) [PMID 29867216]; SUMO1 (BioGRID) [PMID 16524884]; SUMO2 (BioGRID) [PMID 16524884, 18806873, 19394292, 25133527, 32786267]; SUMO3 (IntAct) [PMID 35914814]; SUPT7L (BioGRID) [PMID 32891193]; TAF5L (BioGRID) [PMID 32891193]; TBX5 (BioGRID) [PMID 35182466]; TERF2IP (BioGRID) [PMID 34079125]; TFAP2A (IntAct) [PMID 24835590]; TFDP1 (BioGRID) [PMID 32891193]; TIPARP (BioGRID) [PMID 35439318].
ZMYM2 interacts with TP53 (BioGRID) [PMID 34795231]; TRIM10 (IntAct/BioGRID) [PMID 26186194, 28514442, 33961781]; TRIM24 (BioGRID) [PMID 32891193]; TRIM25 (IntAct/BioGRID) [PMID 23853584, 29117863]; TRIM33 (BioGRID) [PMID 32891193]; TRIM35 (IntAct/BioGRID) [PMID 28514442]; TRPS1 (BioGRID) [PMID 32891193]; TRRAP (BioGRID) [PMID 32891193]; TSC22D2 (BioGRID) [PMID 27337956]; TSPYL6 (IntAct/BioGRID) [PMID 28514442, 33961781]; TUBA1B (BioGRID) [PMID 18806873]; TUBB1 (BioGRID) [PMID 18806873]; TUBB4B (BioGRID) [PMID 33961781]; UBAC2 (BioGRID) [PMID 32891193]; UBE2A (BioGRID/HPRD) [PMID 12776193]; UBE2B (BioGRID) [PMID 12776193, 35313791]; UBE2I (IntAct/BioGRID) [PMID 20936779]; UBQLN1 (BioGRID) [PMID 32891193]; UBQLN4 (BioGRID) [PMID 32891193]; UBTF (IntAct/BioGRID/HPRD) [PMID 15975576]; USP11 (BioGRID) [PMID 32891193]; USP15 (BioGRID) [PMID 22939629]; VIRMA (BioGRID) [PMID 29507755]; WDR5 (BioGRID) [PMID 32891193]; YEATS2 (BioGRID) [PMID 32891193].
ZMYM2 interacts with YY1 (IntAct/BioGRID) [PMID 35140242]; ZBTB1 (BioGRID) [PMID 32891193]; ZBTB12 (BioGRID) [PMID 32891193]; ZBTB21 (BioGRID) [PMID 32891193]; ZBTB26 (BioGRID) [PMID 32891193]; ZBTB3 (IntAct/BioGRID) [PMID 20211142]; ZBTB5 (BioGRID) [PMID 32891193]; ZBTB9 (BioGRID) [PMID 32891193, 33961781]; ZKSCAN1 (BioGRID) [PMID 32891193]; ZKSCAN8 (BioGRID) [PMID 32891193, 33961781]; ZMYM3 (BioGRID/HPRD) [PMID 12493763, 28242625, 32891193, 33961781, 35831314]; ZMYM4 (IntAct/BioGRID) [PMID 18806873, 27705803, 32891193, 33961781]; ZNF131 (BioGRID) [PMID 32891193]; ZNF136 (BioGRID) [PMID 32891193]; ZNF174 (BioGRID) [PMID 32891193, 33961781]; ZNF202 (IntAct/BioGRID) [PMID 28514442, 33961781]; ZNF217 (BioGRID) [PMID 32891193, 35831314]; ZNF24 (BioGRID) [PMID 32891193]; ZNF263 (IntAct/BioGRID) [PMID 28514442, 33961781]; ZNF280B (BioGRID) [PMID 32891193]; ZNF280C (BioGRID) [PMID 32891193]; ZNF280D (BioGRID) [PMID 32891193]; ZNF362 (BioGRID) [PMID 32891193]; ZNF397 (BioGRID) [PMID 32891193]; ZNF451 (BioGRID) [PMID 32891193].
ZMYM2 interacts with ZNF460 (BioGRID) [PMID 33961781]; ZNF462 (BioGRID) [PMID 32891193]; ZNF512B (IntAct/BioGRID) [PMID 15231748]; ZNF516 (BioGRID) [PMID 32891193]; ZNF629 (BioGRID) [PMID 32891193]; ZNF644 (IntAct/BioGRID) [PMID 26496610, 32891193]; ZNF746 (BioGRID) [PMID 32891193]; ZNF770 (BioGRID) [PMID 32891193]; ZNF777 (BioGRID) [PMID 32891193]; ZSCAN21 (BioGRID) [PMID 32891193]; ZSCAN5A (IntAct/BioGRID) [PMID 26496610, 28514442, 32891193, 33961781]; ZSWIM9 (BioGRID) [PMID 32891193]; ZZZ3 (BioGRID) [PMID 32891193].
ZMYM2 is in a complex with CHD3 (CORUM) [PMID 12493763]; CHD4 (CORUM) [PMID 12493763]; CTBP1 (CORUM) [PMID 16140033]; GSE1 (CORUM) [PMID 12493763, 16079794]; GTF2I (CORUM) [PMID 12493763]; HDAC1 (CORUM) [PMID 12493763, 16079794, 16140033]; HDAC2 (CORUM) [PMID 12493763, 16079794]; HMG20A (CORUM) [PMID 16140033]; HMG20B (CORUM) [PMID 12493763, 16079794, 16140033]; HSPA1A (CORUM) [PMID 16140033]; HSPA1B (CORUM) [PMID 16140033]; KDM1A (CORUM) [PMID 12493763, 16079794, 16140033]; MTA1 (CORUM) [PMID 12493763]; MTA2 (CORUM) [PMID 12493763]; PHF21A (CORUM) [PMID 12493763, 16079794, 16140033]; PHF21B (CORUM) [PMID 16140033]; PML (CORUM) [PMID 17027752]; RBBP4 (CORUM) [PMID 12493763]; RBBP7 (CORUM) [PMID 12493763]; RCOR1 (CORUM) [PMID 12493763, 16079794, 16140033]; RCOR3 (CORUM) [PMID 16140033]; RREB1 (CORUM) [PMID 16140033]; SIN3A (CORUM) [PMID 12493763]; SUMO1 (CORUM) [PMID 17027752]; ZMYM3 (CORUM) [PMID 12493763].
ZMYM2 is in a complex with ZNF217 (CORUM) [PMID 12493763, 16079794, 16140033]; ZNF516 (CORUM) [PMID 16079794].